Organism: Homo sapiens
Source: MSigDB 2026.2.Hs, GO biological process

Members (15):
- ADAM8 (ADAM metallopeptidase domain 8)
- AGER (advanced glycosylation end-product specific receptor)
- CCR2 (C-C motif chemokine receptor 2)
- CD47 (CD47 molecule)
- CD99 (CD99 molecule (Xg blood group))
- FADD (Fas associated via death domain)
- ICAM1 (intercellular adhesion molecule 1)
- JAM3 (junctional adhesion molecule 3)
- LYVE1 (lymphatic vessel endothelial hyaluronan receptor 1)
- MDK (midkine)
- PDGFD (platelet derived growth factor D)
- PLVAP (plasmalemma vesicle associated protein)
- RIPOR2 (RHO family interacting cell polarization regulator 2)
- THY1 (Thy-1 cell surface antigen)
- XG (Xg glycoprotein (Xg blood group))

Set: GOBP_POSITIVE_REGULATION_OF_CELLULAR_EXTRAVASATION
positive regulation of cellular extravasation
Exact source: GO:0002693
